Organism: Homo sapiens
Source: Harmonizome dataset Pathway Commons Protein-Protein Interactions
Set type: interacting protein
Association: protein-protein associations from low-throughput or high-throughput protein-protein interaction data
Measurement: association by data aggregation

Genes (61):
ARHGEF7, ATXN2L, BUB3, CAD, CCT6A, CDK11A, CHD8, CPSF7, CSNK1D, DCAF7, DGKA, DHX8, DNAJA2, DOCK9, DYRK1A, EPB41L5, ERBIN, HOMER1, HSPA1B, IRS1, ITGB4, KLF5, LEMD3, LRCH1, MAPK1,
MFN2, MTCH1, NHERF2, OPA1, PABPC1, PCID2, PJA1, PSPC1, PTPN6, RAB11FIP5, RIN1, RPL3, RPL4, SACK1G, SIK3, SKI, SKIL, SLC25A12, SLC25A3, SLC25A5, SLC25A6, SMAD2, SMAD3, SMAD4, SMURF2,
SNW1, SQOR, TCP1, U2AF2, USP7, VAV2, WRNIP1, WWP2, YTHDF2, YY1, ZFYVE9

Gene set: C1orf116
chromosome 1 open reading frame 116.  (NCBI Entrez Gene Database, 79098)
Link: http://www.ncbi.nlm.nih.gov/gene/79098
